Organism: Caenorhabditis elegans
Source: Gene Ontology annotations
Aspect: cellular component
Evidence codes: IEA electronic annotation; ISS sequence or structural similarity

Genes annotated directly (1):
- mppe-1 (Metallophosphoesterase 1 homolog): located in, ISS; IEA

Genes annotated directly: located in, IEA (6):
R07E5.19, obr-4, ergi-3, ergi-2, ergi-1, ile-1

GO term: endoplasmic reticulum-Golgi intermediate compartment membrane
The lipid bilayer surrounding any of the compartments of the endoplasmic reticulum (ER)-Golgi intermediate compartment system.
Identifier: GO:0033116
Synonyms: ER-Golgi intermediate compartment membrane
Parent terms: is a bounding membrane of organelle; part of endoplasmic reticulum-Golgi intermediate compartment
